# epidermodysplasia verruciformis, susceptibility to, 3

Organism: Homo sapiens
Source: GenCC gene-disease validity submissions

Genes (1):
- CIB1 (calcium and integrin binding 1): strong (autosomal recessive, Genomics England PanelApp) PMID:30036492; strong (autosomal recessive, Labcorp Genetics (formerly Invitae)) PMID:30068544 PMID:30503243; definitive (autosomal recessive, G2P) PMID:34386043

Identifier: MONDO:0032644
